lymphopenia
Homo sapiens, Harmonizome dataset GWASdb SNP-Disease Associations

A leukopenia that is the condition of having an abnormally low level of lymphocytes in the blood. (Human Disease Ontology, DOID_614)

Link: http://jjwanglab.org/gwasdb/gwasdb2/gwasdb2/go_trait/DOID:614
Set type: disease
Association: gene-disease associations by manual GWAS curation
Measurement: genetic association by data aggregation from genome-wide association and other genetic association studies

Genes (648):
RPL22L1, LNPEP, IPO8, GPX2, GPATCH4, TNPO3, SMC1B, SMG7, SNAPC4, KCTD10, HLA-DQA1, MED4, GOLGB1, ENTPD3, TSBP1, GEN1, NDUFA13, PEX6, GNB1L, SLF2, FAM20A, RBM39, ABI3BP, MRPS17, TGM5,
KIAA1328, EEF1D, NMRAL1, NDUFV3, GPR161, INTS9, PLA2G4C, TMEM128, PYGM, ERCC3, RAB23, BBS2, CERS5, GATAD2A, SPRED2, TMEM156, CLRN2, HSD17B12, MBNL1, RABEP1, C1orf115, CARD8, ODF2L, BRCA1, RAB5C,
USP13, UROS, ARHGEF19, CTSH, DCTN5, TTC21A, JAKMIP3, PIGF, ENTPD1, SPRYD4, PACSIN2, CRHR1, ZNF207, TMEM129, GAK, ARHGEF15, SMG1, SEC16A, ATG10, CMAHP, KIF24, IGFLR1, VRK3, ABCC3, TAMM41,
RANGAP1, ACAP1, TAPBPL, RCHY1, QRSL1, GSTM3, USF1, TTC3, EEF1G, ZNF559, ZFYVE19, ALDH7A1, IQCB1, YIPF7, CPEB4, GTF2H1, ACLY, NCAPD2, SPRYD7, LIN52, UQCC5, SPTLC2, RAB31, PRPF6, TAX1BP1,
KHNYN, N4BP2, TYW1, VASP, FBXW8, PRH1-PRR4, NDUFAF2, LOC400794, EMC8, POC1B, RNF32, SLC25A16, POLR1A, TSEN2, SPG7, ABHD12, CNPY4, CEP89, PKHD1L1, MCTP1, SEC31A, KLHL23, P4HA3, PRKD1, MCM3AP,
STYXL1, C21orf91-OT1, RNASET2, MB21D2, GRIA4, PM20D2, HSPBAP1, WDR35, EEF1AKMT3, CENATAC, CENPQ, RPA2, ZNF117, PTPN1, DNAAF9, TTI2, ADTRP, SLC7A7, GABARAPL2, TESK2, ABHD10, EIF2AK1, ZNF148, PRKAA2, SH2D3A,
MAP3K1, NTNG1, CGGBP1, ALDH9A1, RSU1, FER1L4, RHOQ, TRERF1, ALDH1L2, TRA2A, SLC24A3, CDKL1, MSH3, LOC284837, SURF4, TYMS, C4orf33, MTX3, SOCS5, ZBTB25, KLB, MRPL14, SAR1A, NDUFAB1, ATG2B,
EXOSC7, GIPC2, TEP1, SNX29, UEVLD, UBASH3A, TSPAN10, SLFN5, FBLN5, C1QTNF3-AMACR, LEPR, OSTF1, BAALC, NMNAT1, MRPL52, FCRLB, WDR41, FGD6, SMG6, SMARCB1, LOC100507616, FAS, GNA12, CD69, ATXN2L,
NUP210, LRRC23, LHFPL6, PIGN, ZNF333, KDELR3, HSF2BP, DOCK7, LOC284294, CEP72, DCPS, AHI1-DT, HMGXB3, UBA6, TMF1, RNF14, TSGA10, ZNF607, UFSP2, LOC100133286, NMT2, OSBPL3, EAF2, BCL2L12, EPB41L2,
TAP2, MAP3K5, CTSS, TBC1D10A, EPS8L2, TMC3, GNPTAB, GSDMB, RAB2A, S100B, CPSF2, APTX, CNDP2, SGPP2, CHTOP, SEC61A2, ARMS2, AHRR, PLPP3, BRWD1, CRCP, RASAL1, RAD51, CIT, RBM6,
LOC645177, BLK, PEAK1, TBCA, UBAP2L, ABR, AGA, ITGA2, XAB2, MICAL2, MEI1, P2RX7, TCP11L1, ASB3, IL1RN, ALDH3A2, LY86-AS1, TAF1B, ANKIB1, FOXRED1, TTLL5, PPA1, ZNF501, ZNF10, EHD4,
GFM1, YES1, SLC22A23, MANBA, FBXO11, PCNX1, RALB, PAK6, CHST14, VIRMA, TMTC4, EGFLAM, SNF8, TRAF5, DAG1, C6orf52, FYB2, MUTYH, KDM4D, AOX2P, DDX18, ZNF132, CCT5, ZNF471, NEGR1,
RIN3, TCF12, ATF2, HTR1F, ZNF146, FIG4, UNC5C, SPINT2, USP48, PTPRD, ARSB, CAMTA2, POLR1E, FRK, IRAK2, NLRP2, CHID1, RACK1, MBOAT1, C12orf60, C19orf12, ACP6, LINC00486, ABCA11P, PTGR1,
RPTOR, DNHD1, DNAAF10, SGMS1, VARS2, NME4, FANCA, SMARCA5, VSTM2L, C8A, EFCAB11, UNC13C, MCOLN2, CCDC25, TREML2, FAM221A, TASOR, TUSC3, TCP11L2, SPATC1, ADARB1, SUN1, ZNF668, NPC1L1, AOX1,
HMOX2, MAP3K3, RAB10, F13A1, TBC1D15, FLNB, CATSPERD, GLIS3, ACTN4, POLR1D, TMCC1, MEGF11, FCRL1, RNF181, APBB2, NGFR, TIMCC, CFAP54, OR51B5, NEBL, MYO1D, ACACA, PCDHGC4, ZDHHC21, GPLD1,
PLGRKT, GPR180, DRD2, RCC2, ABL1, MTERF4, ETFRF1, SLC39A11, YAF2, RMP64, ZNF215, NDUFS8, CRYBG1, MAP3K7CL, MYO10, TANGO2, TBCD, TXNRD2, UBE2D3, HPF1, USP3, RNF43, PHYH, CEP350, ATF5,
SLC35D4, SMPD3, TUT7, TNFSF11, SPINK8, ZNF3, PCNX2, ANKAR, WDFY2, NFKBIZ, UQCRB, GALNT14, CMBL, SCAMP1, MRPL36, EXT1, TRIM34, TBC1D7, PTPRO, RNF212, RCBTB1, BIRC5, MEIOB, SLC35F3, GNL2,
MYLK-AS1, PTGIS, PNPLA3, SHANK3, PSMA2, CNST, RMDN3, RUNX2, C1orf162, USP49, RSPRY1, L3HYPDH, GUCY2C, INKA2, IL17RD, CFAP61, LIMK2, TRIM54, RESF1, DNM1, ZNF304, FBXO45, CPT1A, FHIP2B, LOC100630923,
NEK9, EIF4G3, RBMS2, ART3, IVD, AKAP3, FAM81A, SH3TC1, VAMP8, MYH11, FRYL, LYRM7, CDH23, ZG16B, ELAPOR1, PLEC, RGL1, WASL, IRS1, ASRGL1, AXIN1, DGKE, TARBP1, DGKD, PUS7L,
CSF3R, MAEA, ANXA6, NDC80, STX7, NMT1, ME2, TMEM232, FLYWCH1, ADCY10, IL16, PLEKHG4B, DEAF1, SRC, DOCK10, PVT1, PAXIP1, ARHGAP26, MGME1, SESTD1, ZSCAN31, LRRC47, MCMBP, LSM14A, GCKR,
MAS1, CCDC174, PRRC2A, TMEM220, XPO7, AK5, GSR, IL10, BCAS4, HECW2, FLVCR1, SP140, RPN2, MIB1, ABCC10, HIGD1C, PLEKHM3, DNAH17, CPLX4, GGNBP2, RAMP1, IFT57, NLRC5, CARINH, CDC16,
WNT16, NOM1, IQGAP1, NCOA4, WNT3, GATB, DYRK1A, PYY, TESPA1, NUP188, LINC00254, RBM27, PRPSAP2, ITGB1BP1, ROBO1, ZNF616, TTC17, HMBOX1, GFM2, HFE, PFN4, DOCK9, ADGRD2, WDR59, WNT5B,
PPP1CB, FYB1, MADD, ZNF57, ITGB3BP, SEMA3F, DLEU2, PML, TOR3A, CACNA1I, FKBP15, SUFU, TRIM44, TRPV3, PALD1, NDRG4, ATXN1, WWOX, CPNE5, GATA4, UTP18, C1orf52, OMA1, ZNF429, SPAST,
ERC1, LRGUK, RNF10, LPCAT1, STIMATE-MUSTN1, GYS2, HIVEP3, CDC34, CRYAB, NUP50, YBX1, FURIN, NCOA1, DMXL2, CDCA7, ASTN2, RDH10, KLF12, ARHGAP40, CRYBG2, ZNF75A, CUL5, TMCO4, NARS2, KREMEN1,
IGFBPL1, ZNF221, INPP1, HLA-DMB, PSMG2, LYPD5, ATM, COG5, GCK, TMC2, IMMP2L, CSRNP2, TTC7A, LOC100130987, KLHDC8B, LSS, AGR2, LOC100506498, ATP2B4, MOV10L1, ST8SIA6, ATG3, BBS12, ZNF767P, CADPS,
LRRC69, ABCF2, UBE2E1, RIPK1, SLAIN1, SRPK2, AK3, FBXL17, IQGAP2, CBLB, CEP63, SLC17A7, ODF1, SHLD1, TANC1, CDKAL1, KLF3, ADAMTS12, COL24A1, RORA, KIAA1217, ZBTB40, SNAP91
